Gene set: MicroRNA for targeting cancer growth and vascularization in glioblastoma
Species: Homo sapiens
Database: Harmonizome dataset WikiPathways Pathways 2024
Link: https://www.wikipathways.org/pathways/WP3593.html
Set type: pathway
Association: protein-pathway associations from curated pathways
Measurement: association by literature curation

Genes (7):
VEGFA, HES1, HEY1, HIF1AN, VEGFB, HIF1A, VEGFC
